Organism: Homo sapiens
Source: Harmonizome dataset PFOCR Pathway Figure Associations 2024
Set type: pathway
Association: protein-pathway associations extracted from figures in published literature
Measurement: association by literature curation

Genes (9):
- MYD88 (MYD88 innate immune signal transduction adaptor)
- MAL (mal, T cell differentiation protein (MAL blood group))
- TRAF6 (TNF receptor associated factor 6)
- TAB2 (TGF-beta activated kinase 1 (MAP3K7) binding protein 2)
- IRF3 (interferon regulatory factor 3)
- TRAF3 (TNF receptor associated factor 3)
- TAB1 (TGF-beta activated kinase 1 (MAP3K7) binding protein 1)
- TLR4 (toll like receptor 4)
- TIRAP (TIR domain containing adaptor protein)

Gene set: PMC2709856__F1
It's all in the family: multiple Toll-like receptors offer promise as novel therapeutic targets for stroke neuroprotection (Pathway Figure Optical Character Recognition, )
Study: PMC2709856
Link: https://pfocr.wikipathways.org/figures/PMC2709856__F1.html
